Organism: Homo sapiens
Source: miEAA, miRTarBase mature

microRNAs (17):
hsa-miR-6085 hsa-miR-510-3p hsa-miR-450b-5p hsa-miR-557 hsa-miR-6884-3p hsa-miR-1207-3p hsa-miR-129-5p hsa-miR-3119 hsa-miR-507 hsa-miR-103a-2-5p hsa-miR-153-3p hsa-miR-4738-3p hsa-miR-448 hsa-miR-1290 hsa-miR-3680-3p hsa-miR-3936 hsa-miR-6813-5p

microRNA set: KANK4
